GO Biological Process Annotations 2015
Organism: Homo sapiens
Source: Harmonizome

## response to nematode
Any process that results in a change in state or activity of a cell or an organism (in terms of movement, secretion, enzyme production, gene expression, etc.) as a result of a stimulus from a nematode. (Gene Ontology, GO_0009624)
Genes: CYP1A1, EPX, IL25, ITLN1, PRG2, TNFSF4

## endocardial cushion cell fate commitment
The commitment of a cell to an endocardial cushion cell fate and its capacity to differentiate into an endocardial cushion cell. (Gene Ontology, GO_0061445)
Genes: ACVR1

## tetracycline transport
The directed movement of tetracycline into, out of or within a cell, or between cells, by means of some agent such as a transporter or pore. Tetracycline is a broad spectrum antibiotic that blocks binding of aminoacyl tRNA to the ribosomes of both Gram-positive and Gram-negative organisms (and those of organelles). (Gene Ontology, GO_0015904)
Genes: SLC75A1

## glycine catabolic process
The chemical reactions and pathways resulting in the breakdown of glycine, aminoethanoic acid. (Gene Ontology, GO_0006546)
Genes: AMT, GCSH, GLDC

## lipoprotein modification
The chemical reactions and pathways resulting in the covalent alteration of one or more amino acid or lipid residues occurring in a lipoprotein, any conjugated, water-soluble protein in which the nonprotein group consists of a lipid or lipids. (Gene Ontology, GO_0042160)
Genes: PLA2G7

## ammonia homeostasis
Any biological process involved in the maintenance of an internal steady state of ammonia. (Gene Ontology, GO_0097272)
Genes: OTC, TFAP2B

## quinolinate biosynthetic process
The chemical reactions and pathways resulting in the formation of quinolinate, the anion of quinolinic acid, also known as 2,3-pyridinedicarboxylic acid. (Gene Ontology, GO_0019805)
Genes: HAAO, HTT, KMO, KYNU

## zonula adherens assembly
Assembly of the zonula adherens, a cell-cell adherens junction which forms a continuous belt near the apex of epithelial cells. (Gene Ontology, GO_0045186)
Genes: DLG5

## positive regulation of keratinocyte apoptotic process
Any process that activates or increases the frequency, rate or extent of keratinocyte apoptotic process. (Gene Ontology, GO_1902174)
Genes: GSN, PIAS4, SFRP4

## septin ring assembly
The aggregation, arrangement and bonding together of septins and associated proteins to form an organized structure resembling a ring at the cell cortex. (Gene Ontology, GO_0000921)
Genes: ANLN

## extrathymic t cell selection
The process of T cell selection that occurs in extrathymic locations, often resulting T cells of distinct specificities from those selected in the thymus. (Gene Ontology, GO_0045062)
Genes: IL15

## peptidyl-lysine monomethylation
The methylation of peptidyl-lysine to form peptidyl-N6-methyl-L-lysine. (Gene Ontology, GO_0018026)
Genes: EHMT1, SETD3, SETD6, SETD7, KMT5A, SMYD2

## establishment of centrosome localization
The directed movement of the centrosome to a specific location. (Gene Ontology, GO_0051660)
Genes: PAFAH1B1

## negative regulation of muscle hyperplasia
Any process that stops, prevents, or reduces the frequency, rate, or extent of muscle hyperplasia. (Gene Ontology, GO_0014740)
Genes: KLF4, NOS3

## positive regulation of hypersensitivity
Any process that activates or increases the frequency, rate, or extent of hypersensitivity. (Gene Ontology, GO_0002885)
Genes: C3, CCR7, FCER1A, FCER1G, ZP3

## embryonic neurocranium morphogenesis
The process in which the anatomical structures of the neurocranium are generated and organized during the embryonic phase. The neurocranium is the portion of the vertebrate skull surrounding the brain. (Gene Ontology, GO_0048702)
Genes: HOXA1, NDST1, SPEF2, TGFB3, TULP3

## response to azide
Any process that results in a change in state or activity of a cell or an organism (in terms of movement, secretion, enzyme production, gene expression, etc.) as a result of an azide stimulus. (Gene Ontology, GO_0097184)
Genes: AOC1

## positive regulation of cilium movement
Any process that increases the rate, frequency, or extent of cilium movement, the directed, self-propelled movement of a cilium. (Gene Ontology, GO_0003353)
Genes: TTLL6

## erythrophore differentiation
The process in which a relatively unspecialized cell acquires the specialized features of an erythrophore cell. Erythrophores are pigment cells derived from the neural crest. They contain pteridine and/or carotenoid pigments in structures called pterinosomes or erythrosomes. This gives them an orange to red appearance. (Gene Ontology, GO_0048773)
Genes: SOD2

## negative regulation of macrophage apoptotic process
Any process that stops, prevents, or reduces the frequency, rate or extent of macrophage apoptotic process. (Gene Ontology, GO_2000110)
Genes: CCL5, IRF7, NOD2, SELENOS

## ribonucleoside monophosphate catabolic process
The chemical reactions and pathways resulting in the breakdown of a ribonucleoside monophosphate, a compound consisting of a nucleobase linked to a ribose sugar esterified with phosphate on the sugar. (Gene Ontology, GO_0009158)
Genes: AMPD3, HPRT1, NT5E, NUDT9, PRTFDC1

## protein depalmitoylation
The removal of palymitoyl groups from a lipoprotein. (Gene Ontology, GO_0002084)
Genes: LYPLA1, LYPLAL1, PPT1

## rhombomere 3 morphogenesis
The process in which the anatomical structure of rhombomere 3 is generated and organized. Rhombomeres are transverse segments of the developing rhombencephalon. Rhombomeres are lineage restricted, express different genes from one another, and adopt different developmental fates. Rhombomeres are numbered in an anterior to posterior order. (Gene Ontology, GO_0021658)
Genes: HOXA2

## self proteolysis
The hydrolysis of proteins into smaller polypeptides and/or amino acids by cleavage of their own peptide bonds. (Gene Ontology, GO_0097264)
Genes: CAPN3, CAPN7, TENM3, TENM4

## allantoin catabolic process
The chemical reactions and pathways resulting in the breakdown of allantoin, (2,5-dioxo-4-imidazolidinyl)urea. (Gene Ontology, GO_0000256)
Genes: ALLC

## positive regulation of glutamate secretion, neurotransmission
Any process that activates or increases the frequency, rate or extent of glutamate secretion, where glutamate acts as a neurotransmitter. (Gene Ontology, GO_1903296)
Genes: RAB3GAP1

## astrocyte activation
A change in morphology and behavior of an astrocyte resulting from exposure to a cytokine, chemokine, cellular ligand, or soluble factor. (Gene Ontology, GO_0048143)
Genes: AGT, EGFR

## arf protein signal transduction
A series of molecular signals within the cell that are mediated by a member of the ARF family of proteins switching to a GTP-bound active state. (Gene Ontology, GO_0032011)
Genes: MYO9B

## striatal medium spiny neuron differentiation
The process in which a relatively unspecialized cell acquires specialized features of a medium spiny neuron residing in the striatum. (Gene Ontology, GO_0021773)
Genes: BCL11B, SHANK3

## response to methotrexate
Any process that results in a change in state or activity of a cell or an organism (in terms of movement, secretion, enzyme production, gene expression, etc.) as a result of a methotrexate stimulus. Methotrexate is 4-amino-10-methylformic acid, a folic acid analogue that is a potent competitive inhibitor of dihydrofolate reductase. (Gene Ontology, GO_0031427)
Genes: ABCC2, ASNS, DHFR, SLC22A6, SLC22A8

